apolipoproteins b
Homo sapiens, Harmonizome dataset GAD Gene-Disease Associations

disease cluster belonging to disease group metabolic (Genetic Association Database)

Set type: disease
Association: gene-disease associations curated from genetic association studies
Measurement: genetic association by data aggregation from genome-wide association and other genetic association studies

Genes (26):
SH3GL2, LRP1B, PDE4D, PLCB1, C2CD5, STIM1, KLHL14, SLC41A2, TRIM44, MYO16, TRPM3, MGAT4C, DNAJC13, SLC25A26, EPHA4, TRMT11, PTPRK, HPR, PDE1C, TSPAN5, HP, PLA2R1, EFNB2, FRMPD4, CCBE1,
RBFOX1
